GO term: negative regulation of macrophage chemotaxis
Species: Sus scrofa
Database: Gene Ontology annotations
Description: Any process that decreases the rate, frequency or extent of macrophage chemotaxis. Macrophage chemotaxis is the movement of a macrophage in response to an external stimulus.
Identifier: GO:0010760
Parent terms: is a negative regulation of leukocyte chemotaxis; is a regulation of macrophage chemotaxis; is a negative regulation of macrophage migration
Regulates: negatively regulates macrophage chemotaxis
Aspect: biological process
Evidence codes: IEA electronic annotation

Genes annotated directly (3):
- C5 (complement C5): involved in, IEA
- MIF (macrophage migration inhibitory factor): involved in, IEA
- STAP1 (signal transducing adaptor family member 1): involved in, IEA
